Organism: Homo sapiens
Source: TFLink, small- and large-scale evidence

Targets (14):
AMH CYP11A1 CYP17A1 GUCY2C HSD3B2 LHB MC2R NR0B1 SF3B1 SOX9 STAR SULT2A1 TCERG1 U2AF2

Transcription factor: SF1 (splicing factor 1)
